Transcription factor: ZNF615 (zinc finger protein 615)
Species: Homo sapiens
Database: ChEA3 tissue library, other lower GI
Content: genes co-expressed with the factor in samples of this tissue

Co-expressed genes (300):
NAA16, CCNT1, SLC22A16, ZNF184, TAS2R20, GCFC2, BCLAF1, SOCS4, ZNF107, SENP6, EFCAB7, ALG10B, ZNF354C, DCAF17, RP11-366M4.11, INTS2, GXYLT1, GTPBP10, DDX6, ZNF441, SNX16, CNOT7, AC008914.1, ZNF180, NSD3,
ZMYM6, ZNF197, ZFP30, GPR180, RP11-632K20.7, PDE6C, CARF, CHIC1, KRIT1, ZNF37BP, TIGD7, ZMYM1, SNRNP48, APPBP2, CBR4, SCAI, TLCD4-RWDD3, MTX3, ZNF780B, SMARCAD1, TRIM33, AEBP2, SCAF11, RBM26, GULP1,
RBAK, ZFP2, STAM2, RP11-255H23.2, ZFP1, PAN3, KANSL1L, ZNF510, IFT80, ZDHHC17, CTD-2062F14.2, KTN1, MFSD8, KLHL28, TAS2R14, ZNF470, G2E3, RUFY2, DNAJB14, PPP2R5E, ZNF25, GPR85, ZBTB44, ZNF420, CTC-493P15.2,
SFPQ, ZNF195, AACSP1, GNPDA2, PWWP2A, MASP2, SMIM13, ANGEL2, CERT1, ZNF529, MBTD1, CRYZP1, SEPTIN14, BLZF1, SUV39H2, FAM76B, SLC25A40, LRP8, ZNF117, ELMOD2, ODR4, GABPA, PIGA, ZFYVE16, E2F5,
ZBTB41, DPY19L4, MANEA, ZNF680, TAF1A, THOC1, ZMYM5, ZNF736, PTAR1, RP11-526D8.11, CHML, TRIM23, FNBP1L, ZBTB33, RP3-382I10.7, HAUS6, CASD1, CCNJ, YIPF6, ZNF112, ETAA1, HECTD2, SLC25A36, GTF2H2C_2, POT1,
MAP4K5, CUL5, FKTN, MIER1, SUZ12, PRKAA2, POLI, PRMT3, CTAGE7P, ZFAND4, MSL2, MIOS, MRE11, N4BP2L2, DZIP3, RP3-468K18.6, TRNT1, DCUN1D4, ZNF654, EPM2AIP1, ERGIC2, CEP85L, NUFIP2, KLHL7, PURB,
ZNF709, RWDD4, MAP4K3, UBE2Q2, ZNF702P, ZNF670, TMTC3, OXR1, ERI1, RP11-64D22.1, ZNF449, RAB11FIP2, CTD-2623N2.3, CLHC1, ZBTB6, PFN1P2, SPPL2A, WDR5B, ZNF624, TMED8, ZNF326, ORC2, PRPF40A, GEN1, AC007000.10,
ZNF841, SLC68A2P, HNRNPU, ZNF443, ZNF17, ZBED8, PTBP2, CDH12P2, ZRANB2, ZNF627, CALM2P2, DGKE, ALG6, SMC6, DENND6A, FOXD4L5, MYSM1, FBXO11, ELOCP19, ZNF812P, RANBP6, CATSPERE, ZNF254, REST, GPR135,
LARP4, EFCAB13, TUBE1, PAPOLG, TRUB1, TIA1, AC069282.6, RP13-210D15.8, B3GALNT1, RP11-814E24.3, FCF1P2, ASB4, PCNX4, TRAPPC6B, CACUL1, CTDSPL2, CCSAP, ZNF41, RP11-192M23.1, FGFR1OP2, INSL4, TIAL1, RMP64, TAF5, SREK1,
VN1R83P, WDR35, NOXRED1, ZNF823, GOLGA8J, ZNF816, APLF, RPS6KB1, THAP12, CTD-2245F17.3, MAP3K2, STYX, S100PBP, WDR36, GPR137C, BBS10, RFTN2, MSANTD2, RP11-488L18.4, UBA6, ZNF253, RP11-474D14.2, ZNF493, SPATA6, CTD-2561J22.2,
DNM1L, ZNF33A, RASA2, TMEM106B, CENPI, MIER3, RFX3, CEPT1, ZBTB1, SLC35A5, ZNF260, IGIP, VPS54, XPO1, TMEM167A, SAXO6, PP2D1, UBN2, MTMR7, ZNF614, TMEM33, TRIM60P18, MRPL42, PAXBP1, C18orf54,
CLK4, MFAP3, ZNF92, DDHD2, TTC14, ATF2, YOD1, HFM1, DPY19L1P1, SP4, DPY19L2P1, ZNF597, PHC3, MOB1B, TRAPPC13, NRG4, RP11-586E1.1, HACE1, AMMECR1, RP11-30L15.4, SOHLH2, CCNT2, GGNBP1, ZNF572, GTF2A1
